pontocerebellar hypoplasia type 4
Xenopus tropicalis, Alliance of Genome Resources disease annotations

A pontocerebellar hypoplasia that is characterized by progressive microcephaly, hypertonia, myoclonus, seizure and early lethality, has material basis in autosomal recessive inheritance of mutation in the TSEN54 gene.

Identifier: DOID:0060273
Synonyms: fatal infantile encephalopathy with olivopontocerebellar hypoplasia; olivopontocerebellar hypoplasia lethal type; PCH4; Young McKeever Squier syndrome
Parent terms: is a pontocerebellar hypoplasia
Evidence codes: IEA electronic annotation

Associated genes (1):
- tsen54 (tRNA splicing endonuclease subunit 54): implicated via orthology, IEA based on TSEN54 (Hsa), Tsen54 (Dme)
